Organism: Homo sapiens
Source: miEAA, NPInter mature

microRNAs (29):
hsa-miR-135b-3p hsa-miR-15b-3p hsa-miR-433-3p hsa-miR-383-5p hsa-miR-3163 hsa-miR-195-3p hsa-miR-381-3p hsa-miR-300 hsa-miR-517-5p hsa-miR-1276 hsa-miR-935 hsa-miR-198 hsa-miR-124-3p hsa-miR-136-3p hsa-miR-1178-3p hsa-miR-942-5p hsa-miR-506-3p hsa-miR-423-3p hsa-miR-218-2-3p hsa-miR-1260a hsa-miR-583 hsa-miR-4264 hsa-miR-577 hsa-miR-16-2-3p hsa-miR-455-3p
hsa-miR-3184-5p hsa-miR-4311 hsa-miR-197-3p hsa-miR-551b-3p

microRNA set: TMEM14B
